# BRAF

Organism: Homo sapiens
Source: Harmonizome dataset Pathway Commons Protein-Protein Interactions
Set type: interacting protein
Association: protein-protein associations from low-throughput or high-throughput protein-protein interaction data
Measurement: association by data aggregation

B-Raf proto-oncogene, serine/threonine kinase. This gene encodes a protein belonging to the raf/mil family of serine/threonine protein kinases. This protein plays a role in regulating the MAP kinase/ERKs signaling pathway, which affects cell division, differentiation, and secretion. Mutations in this gene are associated with cardiofaciocutaneous syndrome, a disease characterized by heart defects, mental retardation and a distinctive facial appearance. Mutations in this gene have also been associated with various cancers, including non-Hodgkin lymphoma, colorectal cancer, malignant melanoma, thyroid carcinoma, non-small cell lung carcinoma, and adenocarcinoma of lung. A pseudogene, which is located on chromosome X, has been identified for this gene. [provided by RefSeq, Jul 2008] (NCBI Entrez Gene Database, 673)

Genes (412):
AAK1, ABL1, ABL2, ABLIM1, ACOX3, ACTB, ACTN4, ACVR1, ACVR1B, ACVR2A, ACVR2B, ADAM28, ADCK1, ADK, AFDN, AFF4, AGAP3, AHRR, AKT1, AKT1S1, AKT3, ALDOA, ALPK3, AMPD2, ANAPC5,
ANAPC7, ANKS1A, ANP32A, ANXA2, AP2A1, AP2B1, AP2M1, ARAF, ARHGEF2, ATAD3B, ATF2, ATM, ATP5F1A, ATP5F1B, ATP5F1C, AURKA, AURKB, AZI2, BAD, BAIAP2, BCAR1, BCR, BLTP3B, BMP2K, BMPR1A,
BRAP, BRD3, BRD4, BTK, C1QBP, C2CD5, CAD, CAMK2A, CAMK2B, CAMK2D, CAMK2G, CAMKK1, CAMKK2, CBL, CCDC6, CCDC88A, CCNH, CDC25C, CDC37, CDC42EP1, CDK1, CDK12, CDK16, CDK17, CDK18,
CDK2, CDK5, CDK7, CDK9, CEP170, CEP170B, CEP250, CGN, CLASP1, CLASP2, CLK1, COQ8A, CRK, CRTC1, CRTC2, CRTC3, CSK, CSNK1A1, CSNK1D, CSNK1E, CSNK1G3, CSNK2A1, CSNK2A2, CSNK2B, CYFIP2,
CYLD, DCAF7, DCK, DCTPP1, DDR1, DDX6, DENND1A, DENND4A, DENND4C, DMTN, DOCK11, DOK1, DOK2, DYRK1A, EDC3, EGFR, EIF2AK1, EIF2AK4, EIF3J, EIF4E2, EPB41L3, EPHA2, EPHA7, EPHB1, EPHB2,
EPHB4, EXO1, FAM53C, FER, FGFR1, FOXO3, FRK, FRS2, FRYL, FYN, G3BP1, GAK, GAPVD1, GARRE1, GBF1, GFPT1, GIGYF1, GIGYF2, GRAMD1A, GRIP1, GSK3A, GSK3B, HCK, HDAC4, HDAC5,
HDAC7, HGS, HIPK1, HRAS, HRNR, HSP90AA1, HSP90AB1, HSPA1B, HSPA5, HSPA8, HSPA9, INPP5F, INPPL1, IQGAP1, IRS2, IRS4, JAK1, JAK2, KIAA0930, KIAA1671, KIF1B, KIF1C, KIF23, KIF5B, KIT,
KLC1, KLC2, KLC3, KLC4, KRAS, KSR1, KSR2, LARP1, LIMA1, LIMK1, LIMK2, LMO7, LSM14A, LSR, LUZP1, LYN, MAP2K1, MAP2K2, MAP2K3, MAP2K4, MAP2K6, MAP3K1, MAP3K11, MAP3K2, MAP3K3,
MAP3K4, MAP4K2, MAP4K5, MAPK1, MAPK10, MAPK14, MAPK3, MAPK6, MAPK8, MAPK9, MARK1, MARK2, MARK3, MARK4, MAST2, MAST3, MELK, MLLT1, MNAT1, MRAS, MTMR12, MTOR, MTREX, NADK, NAV1,
NCK2, NCKAP1, NCKIPSD, NEDD4L, NEK11, NEK9, NELFA, NELFB, NF1, NLK, NQO2, NRAS, NTRK1, OIP5, OSBPL3, PAK1, PAK2, PAK4, PARD3, PARP8, PDE4A, PDHA1, PDPK1, PDZD11, PFKFB2,
PHKB, PHLDB2, PI4KB, PIK3C2A, PIN1, PIP4K2C, PKMYT1, PKN1, PKN3, PKP2, PLEKHA5, PLEKHA7, PLK4, PPFIA1, PPFIBP1, PPM1H, PPP2CA, PPP2R1A, PPP2R2B, PPP2R5D, PRKAA1, PRKAB1, PRKAB2, PRKACA, PRKCA,
PRKCB, PRKCD, PRKCE, PRKCG, PRKCH, PRKCI, PRKCQ, PRKCZ, PRKD1, PRKD2, PRKD3, PRKDC, PTK2, PTK2B, PTK6, PTPN13, PTPN14, PTPN18, PUM1, R3HDM1, R3HDM2, RAB11B, RAB11FIP1, RAB11FIP2, RABEP1,
RAF1, RALGPS2, RAP1A, RAP1B, RAP1GAP, RAP2A, RAP2B, RAP2C, RAPGEF1, RAPGEF6, RASAL2, RASSF8, REEP1, REEP4, RERG, RHEB, RICTOR, RIPK2, RIT1, RIT2, RNF149, RPS6KA1, RPS6KA2, RPS6KA3, RPS6KB2,
RRAS, RTKN, SACK1A, SACK1B, SAMD4A, SAMD4B, SEC16A, SFN, SGK1, SH3PXD2A, SH3RF1, SH3RF3, SHC1, SHKBP1, SHROOM2, SHROOM3, SIK2, SIK3, SIPA1L2, SIPA1L3, SLC25A6, SLK, SORBS1, SORBS2, SPEG,
SRC, SRGAP2, SRRM2, SSB, STAM, STK16, STK3, SYK, TANC2, TANK, TAOK1, TAOK3, TBC1D1, TBC1D22A, TBC1D22B, TBC1D4, TBC1D5, TBK1, TBKBP1, TEC, TERF1, TESK2, TGFBR1, TIAM1, TIMM50,
TMEM94, TMX1, TNFRSF14, TNIK, TNK1, TNK2, TP53BP2, TPD52L1, TRAF3, TRIM32, TRIP11, TSC1, TSC2, TTC28, TTK, TTN, TUBA1B, TYK2, UBC, ULK3, USP54, USP8, VAMP8, VIPAS39, VPS33B,
WDR62, WEE1, WNK1, YES1, YWHAB, YWHAE, YWHAG, YWHAH, YWHAQ, YWHAZ, ZCCHC8, ZFP36L2

Link: http://www.ncbi.nlm.nih.gov/gene/673
